abdominal v'esA neuron
Drosophila melanogaster, FlyBase phenotype annotations (phenotypic class, or the anatomical structure affected)

Larval sensory neuron that innervates an abdominal vc4 sensillum (Dambly-Chaudiere and Ghysen, 1986; Campos-Ortega and Hartenstein, 1997). It fasciculates with the segmental nerve (Campos-Ortega and Hartenstein, 1997). It develops from a common precursor with the abdominal vdaA neuron (Veling et al., 2019).

Identifier: FBbt:00002492
Parent terms: is a larval segmental nerve sensory neuron; is a larval abdominal segmental nerve neuron; is a larval abdominal nerve sensory neuron; is a sensory neuron of campaniform sensillum; is a larval external sense organ sensory neuron; is a abdominal sensory neuron

Genes whose perturbation gives this phenotype (1):
- insc (inscuteable): insc<22> PMID:11171389
